Organism: Homo sapiens
Source: MSigDB 2026.2.Hs, GO biological process

Members (45):
CKMT1A FPGS CKM MGST2 SLC1A1 PTDSS1 GCLM DHFR2 NFE2L2 PTDSS2 SLC25A45 CKMT1B CKMT2 CKB GCH1 SLC46A1 MTHFS FOLR1 BBOX1 SLC1A2 DHFR HAGH MTHFR DHFRP1 ALDH1L1
SHMT2 ATIC MTHFD2L ALDH9A1 MTHFD1L GSS TMLHE GGT1 MTHFD2 SEPSECS SEPHS2 SEPHS1 ACADM PLSCR1 GATM TYMS MTHFD1 GAMT GCLC SHMT1

Gene set: GOBP_MODIFIED_AMINO_ACID_BIOSYNTHETIC_PROCESS
modified amino acid biosynthetic process
Exact source: GO:0042398
